Set: PMC6667121-pbio.3000166.s034.xlsx-Tumat Liver HS-RN7SL1 MAP3K14
Species: Homo sapiens
Database: Enrichr library Rummagene kinases
Study: PMC6667121
Set type: gene sets mined from supplementary tables of open-access papers
Resource: https://rummagene.com/

Genes (610):
PPP2R1A OTUD1 TBX3 MED28 COG8 CD84 COL12A1 TNKS2 DHDH SLC28A2 MYH14 MMP19 EIF1AY FZD6 KLHL31 DIPK1A PRR5L EIF4EBP2 DDX28 BLM LMBR1 MDM4 NOC3L LAMP2 PNPO
PEA15 AGBL5 GATA3 NUP62 PXMP4 SYS1 PPIB BATF2 ANP32E PRORP AHSG ATF4 ZNF516 HAS3 NME4 RGS9BP H6PD FETUB JUN HS3ST3B1 RPL7L1 CHD2 NSL1 FDXACB1 TLR7
COL4A4 DNAH3 LDLR MYH9 SVEP1 PRSS2 SSB MAT1A SEPHS2 ZWINT CPA5 EIF3K AFF1 ARHGAP28 SMIM15 ALB FBXO9 BMPR2 ACOX2 CYP2E1 ERICH5 BBS1 IFT88 LBP MTX3
ASL FUT9 SLC22A1 GINS4 MAPK8 KLHDC7A LYVE1 CLPS LAMP1 CLUH CEBPD NELL1 PRSS53 MEGF9 DDX11 RPL27 RRBP1 PEX1 FANCE TMEM97 LIMK1 TRMT10B APELA DENND2D TMEM107
MOB1A HEXIM1 APOE LRRC2 PRRX1 LRRC31 ACADL PJVK QPCT CYP7B1 ARMC8 C1RL OSBPL11 SLC4A2 SERPINA11 LBX2 NMD3 RGR TXNDC16 ATXN2L DMAP1 SHMT1 TEX14 MYO9B NSDHL
ERBB2 DUSP28 GCNT4 IFNAR1 NT5DC1 UQCRHL SMTNL1 NDUFS2 PTPRS C7 SEBOX PTPRA FZD1 IGSF23 FZD5 GALM PNLIPRP1 DYRK3 TDRP BNIP3 EIF4A2 DPH2 INPP5K TAP2 DNASE1L3
PSMB5 MASP1 AGT ADM CALHM6 TIMM50 ST6GAL1 IGFBP4 CPS1 GC PEPD RPL24 SRF NR2C1 BLOC1S1 ACTL7A SFXN5 ACSM5 SPTBN1 GLT6D1 DDX11L8 PIGM POLR2D SIAE CATSPERQ
PTRH2 TIPIN SLC49A4 FAH ABCB4 DIAPH1 MCFD2 PKNOX1 ZMYM5 TXNIP LMLN RPL3 NIT2 SERPINA1 C3AR1 ZFHX3 A1BG CMTM7 GLO1 HMGCS2 PLEKHM3 RAB11FIP1 TIPE1 F9 SSR1
GAMT BLOC1S6 EYA3 DEGS2 LATS1 ACTA2 PTCD3 IKBIP IGF2 RPP14 SEC61A1 TTR MATN3 SCAF11 EEF1G CCDC61 MAMSTR QSOX1 EPPK1 NEMP2 NDUFB5 EARS2 TMC8 ATP5F1B GOLGA3
PWP2 IGFBP1 GTF3C6 NDUFAF4 THEM6 DAAM2 ATP7A SGCG RARA RNPEP PKHD1 GLUD2 APOA1 MFAP5 SCMH1 SDC1 RWDD2B TCF25 LRP1 RFNG EIF1 GFM1 MDH2 FN1 RELL1
NPC1L1 TBCE MTR FAM168A UNC13B RREB1 UEVLD ABCD2 TRPC5OS CLDN34 ALOX15B AGPAT2 TPRG1 DMAC1 ABCA8 DGKQ RPS9 LY6E ACTG1 INSL6 G6PC1 PDPR ASIP PRSS3 DOHH
IGF1 PYROXD1 STAB2 TMEM82 CPN2 UQCRH PSAP PIGG VARS2 RHAG AMBP EBAG9 BSG NOTCH2 CHRND UVSSA KIAA1217 RUSC1 RPL37AP8 RBP4 ERLIN2 SNAP29 ATG9A WHR1 PEX13
NOL12 THAP11 IGFBP2 ITIH2 IGSF6 MRPS27 TBXA2R SLC38A3 GPR173 EIF1AX ZNF507 RPS14 EHD2 NUDT12 GBGT1 C3 KRABD3 QDPR LUC7L C2 COL18A1 SLC25A25 FAM76A TFR2 FBXO43
UBA5 BCL2L2 CES2 OCIAD2 SERPINF2 KIAA0930 SLC19A2 DCHS1 FKBP1A CLU C1QBP DNA2 CD302 LSM10 FADD NANS CFLAR CARD10 SLC26A1 SERPING1 TMEM170B GPX3 ITIH1 UGT1A6 RPS6
SALL1 PRPF6 POP4 ASXL1 ACSF2 MANEA CHIC1 ACTB SPATA22 PRKCSH VPS8 RGN FADS2 C5AR1 FTH1 SSR4 RPP38 FURIN COL27A1 LRP12 MIA3 TMBIM6 NVL PGPEP1 SHLD2
ALOX15 ROR2 LRRC8B FKBP1C PPIL3 EMC10 SPINT1 ABLIM1 INTS4 SLC36A4 WDR72 FAM199X STAT2 FGG HSPA5 FANCF SSR2 CTNNA1 CEL ZBTB21 GRID2IP CSTF1 UBR3 CYTH4 GOT2
SOCS6 MFSD8 UPB1 TRIB2 UROC1 HPX TSPAN33 INSIG1 BIRC3 PHF21A CHST13 F12 CARS2 AURKB ENO1 DECR2 MDH1 ITPRID1 RASSF3 TRPV1 VAT1 AMDHD2 ICMT AKT3 SOD2
ALDH1B1 HPDL NBN ART3 DNAJA2 PECR TMEM254 FEM1A PNRC2 TIMM8B TUBD1 CLTA FTL IFIH1 PITRM1 PER1 PYCR2 CREBZF NFIB RPAP2 PRKAG2 DEPTOR GSAP EXOSC2 RPS2
RSAD1 COL10A1 RNF167 AGMAT NFIC PARP4 MSRA CYP2C18 KRT8 PTPRK BET1L CFB EMC3 RIPOR1 TTPA MX2 CLEC5A TMEM167A GPR35 SRGAP2 SLC14A1 FKBP11 RAB23 PANK2 RNASEL
SLC25A15 SETD6 RAD23B PRSS3P2 CCDC170 NADK NRN1 CDK5RAP1 THOC7 STARD9 PSMD9 RPL37A METTL22 FAM181A MATN1 MGAT4A TAF1A MCTP2 ALDH4A1 ACTG2 IVD UBE2A STARD4 TRIM13 DAO
ADIPOQ APEX1 B2M TASOR IL12RB2 PLA2G6 SPN IL17RA ZNF397 ZBTB4 GAL3ST3 TRAPPC13 LPIN3 CLPTM1 GNA15 GABPB2 LAX1 ZFP36L2 CD5 ZNF697 RPL8 TRPC4 AASDH HAAO ABLIM3
BLOC1S3 SERPINF1 PRSS1 ELOVL6 PRODH2 POLR2K ODF2L RPP30 NUP42 RPN1 MNX1 ACACA IRF6 ZFP14 PIGP PFAS HMGB1 DSCC1 ZBTB8B SERPINC1 TGM2 SPIDR RERG NEU2 VPS4A
SDHAF2 SERPIND1 TXNDC17 MAPK1IP1L GLE1 DDX12P AMACR APOC1 GDF11 PEX26 LPAR5 UFM1 NHLRC3 POP7 MED13 TDP2 COPA PLEKHF1 CABLES1 PDXK TRIM41 UBB KIAA1191 TMEM278 GTPBP8
RFXAP SPAG4 GLUD1 RPL35A NELFB NEDD9 SRP9 AGK EEF2 FGA ZBTB25 ALPK1 EBF1 MRPL30 DRC12 MX1 DCUN1D1 FBXO25 CDH8 MED23 CERS2 PCK2 CALR RAD51 GUF1
MALSU1 PAH RDM1 CD160 CLXN HJV FMO3 SLC41A2 SDR9C7 KPNB1
